Organism: Homo sapiens
Source: miEAA, miRTarBase mature

microRNAs (8):
- hsa-miR-1260b
- hsa-miR-4662a-5p
- hsa-miR-1260a
- hsa-miR-4795-3p
- hsa-miR-188-3p
- hsa-miR-449b-3p
- hsa-miR-30a-5p
- hsa-miR-3156-3p

microRNA set: TMED3
